CGG codon-amino acid adaptor activity
Candida dubliniensis CD36, Gene Ontology annotations

A triplet codon-amino acid adaptor activity that recognizes a CGG codon.

Identifier: GO:0033432
Parent terms: is a triplet codon-amino acid adaptor activity
Aspect: molecular function
Evidence codes: ISM sequence model

Genes annotated directly (1):
- tR(CCG)1: enables, ISM PMID:9023104
